Organism: Homo sapiens
Source: Gene Ontology annotations
Aspect: biological process
Evidence codes: IBA biological aspect of ancestor; IEA electronic annotation; IMP mutant phenotype; ISS sequence or structural similarity

Genes annotated directly (6):
- PDCD6IP (programmed cell death 6 interacting protein): involved in, ISS
- APOLD1 (apolipoprotein L domain containing 1): involved in, IMP PMID:35638551
- TJP2 (tight junction protein 2): involved in, IMP (occurs in intestinal epithelial cell) PMID:23885123
- CLDN3 (claudin 3): involved in, IMP PMID:20655293
- F11R (F11 receptor): involved in, IMP (occurs in intestinal epithelial cell) PMID:23885123; IBA; IEA
- TMIGD1 (transmembrane and immunoglobulin domain containing 1): involved in, IMP PMID:26342724

Further genes annotated to more specific terms (61):
ACAA2 ALKBH7 ARHGAP11B ATF2 BAD BAK1 BCL2 BCL2L1 BLOC1S2 BNIP3 BNIP3L BOK CAMK2A CASP6 CLDND1 DEFA5 FZD9 GSK3A GSK3B HEG1 HIP1R HSPA1A JAM3 LAPTM4A LAPTM4B
LAPTM5 LRRK2 MIR142 MIR146A MIR17 MIR29A MIR29B1 MIR29C MPV17L MTRNR2L5 MUL1 MYLK3 NAIF1 NOL3 PMAIP1 PPIF PPM1K RASIP1 RHOT1 RHOT2 RTL10 SIVA1 SLC25A31 SLC25A4 SLC25A5
SLC25A6 SLC35F6 SLC9A1 SPG7 STAT3 STPG1 THEM4 TMEM102 TMEM14A VDAC2 ZNF205

GO term: regulation of membrane permeability
Any process that modulates the frequency, rate or extent of the passage or uptake of molecules by a membrane.
Identifier: GO:0090559
Parent terms: is a regulation of biological quality
Child terms with annotated genes: regulation of mitochondrial membrane permeability (50); regulation of lysosomal membrane permeability (3); negative regulation of membrane permeability (19); positive regulation of membrane permeability (28)
